# Diagnostic Self Evaluation

Organism: Homo sapiens
Source: Enrichr library PhenGenI Association 2021
Set type: genes mapped to variants associated with a trait
Resource: https://www.ncbi.nlm.nih.gov/gap/phegeni

Genes (18):
- ERCC3 (ERCC excision repair 3, TFIIH core complex helicase subunit)
- YWHAQ (tyrosine 3-monooxygenase/tryptophan 5-monooxygenase activation protein theta)
- RNA5SP87 (RNA, 5S ribosomal pseudogene 87)
- KLHL29 (kelch like family member 29)
- MIR6130 (microRNA 6130)
- MIR8062 (microRNA 8062)
- BMP2 (bone morphogenetic protein 2)
- CACNA2D1 (calcium voltage-gated channel auxiliary subunit alpha2delta 1)
- KCNC4 (potassium voltage-gated channel subfamily C member 4)
- TAF1B (TATA-box binding protein associated factor, RNA polymerase I subunit B)
- TRPC4 (transient receptor potential cation channel subfamily C member 4)
- CYP27C1 (cytochrome P450 family 27 subfamily C member 1)
- MAPK6P2 (mitogen-activated protein kinase 6 pseudogene 2)
- PROC (protein C, inactivator of coagulation factors Va and VIIIa)
- SYT16 (synaptotagmin 16)
- PROM1 (prominin 1)
- HSPD1P9 (heat shock protein family D (Hsp60) member 1 pseudogene 9)
- NAV3 (neuron navigator 3)
